Organism: Homo sapiens
Source: miEAA, miRTarBase mature

microRNAs (10):
- hsa-miR-3155a
- hsa-miR-3155b
- hsa-miR-3663-3p
- hsa-miR-4268
- hsa-miR-4286
- hsa-miR-484
- hsa-miR-6784-3p
- hsa-miR-6802-3p
- hsa-miR-6862-3p
- hsa-miR-6886-5p

microRNA set: SLC5A2
